Organism: Gallus gallus
Source: miRDB v6.0
Method: targets predicted by MirTarget, scored from 50 to 100; a score above 80 is most likely real

Predicted targets, score 80 to 90 (90):
ACER3, ACOX3, ADSS2, AQP7, AUH, BCAP29, BCL6, C6orf62, CCSER1, CDCA7L, CDK12, CDK17, CMTM7, CNRIP1, CNTN1, CRB1, DACH1, DCP1A, DDI2, DDO, DDX25, DPP6, DRP2, ELFN1, EPDR1,
ETNK1, FBRSL1, FRMPD2, GABRD, GPR63, GPT2, GRIA1, GRIN2A, GSTCD, HIF1AN, HMMR, IGFBP5, IGSF3, JAC1, KIAA0825, KIAA2013, LOC770548, LSM14A, LTK, MBNL3, MBP, MDM2, MINAR1, MYNN, NPAS3,
NUP210, ONECUT2, PAPD7, PAX5, PCMTD1, PDE3A, PHF14, PKP4, PLA2G4B, PLEKHG1, PPARA, PPIP5K2, PTN, PTPN3, PTPRT, PXDC1, RAB3B, REEP2, RELCH, RHOA, RIMS4, RP9, SELENOI2, SEMA6D, SORBS1,
SRL, TET2, THY1, TMEM37, TMEM97, TNR, TRAF7, TRIM2, UBE2D2, USP15, USP33, WIPF1, ZDHHC15, ZNF518A, ZSWIM5

Predicted targets, score 90 to 100 (32):
- ACAN (aggrecan)
- ADGRL3 (adhesion G protein-coupled receptor L3)
- CPSF6 (cleavage and polyadenylation specific factor 6)
- CTBS (chitobiase)
- FAM120C (family with sequence similarity 120C)
- FBXO11 (F-box protein 11)
- GNAT2 (G protein subunit alpha transducin 2)
- HS3ST1 (heparan sulfate-glucosamine 3-sulfotransferase 1)
- KIAA1841 (KIAA1841)
- KLF12 (Kruppel-like factor 12)
- MSI2 (musashi RNA binding protein 2)
- NFAT5 (nuclear factor of activated T-cells 5)
- NOL8 (nucleolar protein 8)
- NOVA1 (NOVA alternative splicing regulator 1)
- PAPPA (pappalysin 1)
- PIK3CB (phosphatidylinositol-4,5-bisphosphate 3-kinase catalytic subunit beta)
- PIK3CG (phosphatidylinositol-4,5-bisphosphate 3-kinase catalytic subunit gamma)
- POU2F1 (POU class 2 homeobox 1)
- PPP4R2 (protein phosphatase 4 regulatory subunit 2)
- RFX7 (regulatory factor X7)
- RHBDD1 (rhomboid domain containing 1)
- SLC35D2 (solute carrier family 35 member D2)
- STAC (SH3 and cysteine rich domain)
- SUV39H2 (suppressor of variegation 3-9 homolog 2)
- UNC5D (unc-5 netrin receptor D)
- UXS1 (UDP-glucuronate decarboxylase 1)
- VRK1 (VRK serine/threonine kinase 1)
- WSCD2 (WSC domain containing 2)
- ZBTB10 (zinc finger and BTB domain containing 10)
- ZFHX4 (zinc finger homeobox 4)
- ZFP91 (ZFP91 ZFP91 zinc finger protein)
- ZNF503 (zinc finger protein 503)

Transcript models since retired from RefSeq, score 80 or more (131):
XM_015277237, XM_416661, XM_015291979, XM_015296785, XM_015296170, XM_015296171, XM_015283743, XM_015288511, XM_015278246, XM_015290892, XM_015288500, XM_004946990, XM_015280885, XM_015278248, XM_015286928, XM_015282284, XM_015292118, XM_015296788, XM_015275714, XM_015282285, XM_015291728, XM_015291941, XM_015292586, XM_015278253, XM_015291942,
XM_015296183, XM_015291944, XM_015288520, XM_015288475, XM_015296185, XM_015288499, XM_015287271, XM_015278255, XM_015288504, XM_015275671, XM_015296786, XM_015288488, XM_015288470, XM_015288515, XM_015288490, XM_015275533, XM_004938336, XM_015278245, XM_015296784, XM_417344, XM_015283076, XM_004938334, XM_015291937, XM_015288473, XM_015288509,
XM_015288487, XM_015288471, XM_015288510, XM_015281666, XM_015296173, XM_015288481, XM_015288492, XM_015297107, XM_015288484, XM_015288472, XM_015288493, XM_015282595, XM_015291945, XM_015276456, XM_015288477, XM_015288496, XM_015288485, XM_015277612, XM_015274672, XM_015291977, XM_015285272, XM_015288480, XM_415178, XM_015276908, XM_015292584,
XM_015276910, XM_015289942, XM_015276224, XM_015296172, XM_015276449, XM_015291947, XM_015288476, XM_015278247, XM_015291850, XM_015291943, XM_003641852, XM_015289445, XM_015288514, XM_015288518, XM_003641670, XM_015282279, XM_015288495, XM_015288478, XM_015278196, XM_015278249, XM_015296177, XM_015288486, XM_015288494, XM_015296180, XM_015288508,
XM_015296178, XM_015296182, XM_015292585, XM_015291940, XM_015297292, XM_015302207, XM_004946993, XM_001232984, XM_015288489, XM_015280086, XM_015275234, XM_015296167, XM_015292001, XM_015278254, XM_015288498, XM_015296168, XM_015288491, XM_004946986, XM_004940700, XM_015292588, XM_015296176, XM_420244, XM_015276909, XM_015288497, XM_015288482,
XM_015296783, XM_015302209, XM_015293756, XM_015295738, XM_015286180, XM_015276569

microRNA: gga-miR-130b-5p
